DNA topoisomerase type I (single strand cut, ATP-independent) activity
Dictyostelium discoideum, Gene Ontology annotations

Catalysis of a DNA topological transformation by transiently cleaving one DNA strand at a time to allow passage of another strand; changes the linking number by +1 per catalytic cycle.

Identifier: GO:0003917
Synonyms: type I DNA topoisomerase activity; type I topoisomerase activity
Parent terms: is a DNA topoisomerase activity
Aspect: molecular function
Evidence codes: IBA biological aspect of ancestor; IEA electronic annotation; ISS sequence or structural similarity

Genes annotated directly (2):
- top1 (DNA topoisomerase I): enables, IEA; ISS; IBA
- top3 (DNA topoisomerase III): enables, IEA; IBA
